Organism: Rattus norvegicus
Source: Alliance of Genome Resources disease annotations
Evidence codes: IEA electronic annotation

Associated genes (1):
- Lama4 (laminin subunit alpha 4): implicated via orthology, IEA based on LAMA4 (Hsa)

Disease: dilated cardiomyopathy 1JJ
A dilated cardiomyopathy that has material basis in mutation in the LAMA4 gene on chromosome 6q21.
Identifier: DOID:0110438
Synonyms: CMD1JJ; LAMA4-RELATED CONDITION
Parent terms: is a autosomal dominant disease; is a dilated cardiomyopathy
